microRNA set: regulation of connective tissue replacement (GO:1905203)
Species: Homo sapiens
Database: miEAA, GO Annotations mature

microRNAs (2):
hsa-miR-199a-5p, hsa-miR-199b-5p
